NADPH-hemoprotein reductase activity
Aspergillus nidulans FGSC A4, Gene Ontology annotations

Catalysis of the reaction: NADPH + H+ + n oxidized hemoprotein = NADP+ + n reduced hemoprotein.

Identifier: GO:0003958
Synonyms: NADPH-ferrihemoprotein reductase activity; NADPH:cytochrome c reductase activity; NADPH:cytochrome P450 reductase activity
Parent terms: is a oxidoreductase activity, acting on NAD(P)H, heme protein as acceptor
Aspect: molecular function
Evidence codes: IBA biological aspect of ancestor; IEA electronic annotation

Genes annotated directly (3):
- ANIA_05838 (NADPH cytochrome P450 oxidoreductase family protein): enables, IBA; IEA
- ANIA_06835 (protein CYP505A8): enables, IBA; IEA
- cprA (NADPH--hemoprotein reductase cprA): enables, IBA; IEA

Genes annotated directly: enables, IEA (4):
ANIA_01752 ANIA_02042 ANIA_08004 tah18
